# frontotemporal dementia and/or amyotrophic lateral sclerosis 7

Organism: Drosophila melanogaster
Source: Alliance of Genome Resources disease annotations
Evidence codes: IEA electronic annotation

A frontotemporal dementia and/or amyotrophic lateral sclerosis that has material basis in heterozygous mutation in CHMP2B on 3p11.2.

Associated genes (1):
- CHMP2B (Charged multivesicular body protein 2b): implicated via orthology, IEA based on CHMP2B (Hsa)

Identifier: DOID:0111227
Synonyms: ALS17; ALS17 (FORMERLY); amyotrophic lateral sclerosis 17; AMYOTROPHIC LATERAL SCLEROSIS 17 (FORMERLY); amyotrophic lateral sclerosis type 17; CHMP2B-RELATED
Parent terms: is a Frontotemporal Dementia and/or Amyotrophic Lateral Sclerosis
